DNA methylation-dependent constitutive heterochromatin formation
Caenorhabditis elegans, Gene Ontology annotations

Formation of constitutive heterochromatin by a pathway that includes methylation of genomic DNA such as CpG islands.

Identifier: GO:0006346
Synonyms: DNA methylation-dependent heterochromatin assembly; DNA methylation-dependent heterochromatin formation
Parent terms: is a constitutive heterochromatin formation
Aspect: biological process
Evidence codes: IBA biological aspect of ancestor

Genes annotated directly (1):
- mbd-2 (Methyl-CpG binding protein 2/3 C-terminal domain-containing protein): involved in, IBA
